epidermolysis bullosa simplex with muscular dystrophy
Rattus norvegicus, Rat Genome Database disease ontology annotations

An syndrome characterized by early childhood onset of progressive muscular dystrophy and blistering skin changes and that has material basis in homozygous or compound heterozygous mutation in the PLEC gene on chromosome 8q24.

Identifier: DOID:0090017
Synonyms: EBS5B; EBSMD; epidermolysis bullosa simplex 5B with muscular dystrophy; epidermolysis bullosa simplex and limb-girdle muscular dystrophy; limb-girdle muscular dystrophy with epidermolysis bullosa simplex; MD-EBS
Parent terms: is a autosomal recessive disease; is a limb-girdle muscular dystrophy; is a syndrome; is a epidermolysis bullosa simplex
Evidence codes: ISO sequence orthology; ISS sequence or structural similarity

Genes annotated directly (2):
- Parp10 (poly (ADP-ribose) polymerase family, member 10): ISO from ClinVar PMID:28492532
- Plec (plectin): ISO from CTD; ISO from OMIM; ISO from ClinVar PMID:10446808; 2 more
